microRNA set: TBC1D25
Species: Homo sapiens
Database: miEAA, miRTarBase mature

microRNAs (40):
hsa-miR-940 hsa-miR-3675-3p hsa-miR-4728-5p hsa-miR-4680-5p hsa-miR-6799-5p hsa-miR-4763-3p hsa-miR-4739 hsa-miR-6870-3p hsa-miR-6127 hsa-miR-6893-5p hsa-miR-6134 hsa-miR-3689d hsa-miR-6129 hsa-miR-6797-5p hsa-miR-6742-5p hsa-miR-1296-5p hsa-miR-6130 hsa-miR-7704 hsa-miR-1321 hsa-miR-4270 hsa-miR-6133 hsa-miR-6785-5p hsa-miR-4692 hsa-miR-4441 hsa-miR-4510
hsa-miR-149-3p hsa-miR-4514 hsa-miR-8055 hsa-miR-6754-5p hsa-miR-92a-2-5p hsa-miR-615-5p hsa-miR-19b-3p hsa-miR-6808-5p hsa-miR-873-5p hsa-miR-4756-5p hsa-miR-6807-5p hsa-miR-1207-5p hsa-miR-6851-5p hsa-miR-6883-5p hsa-miR-1249-5p
